Regulation of Centrosome Duplication (GO:0010824)
Homo sapiens, Enrichr library GO Biological Process 2026

Set type: genes annotated to a Gene Ontology biological process
Resource: http://www.geneontology.org/

Genes (36):
- ALMS1 (ALMS1 centrosome and basal body associated protein)
- C10orf90 (chromosome 10 open reading frame 90)
- CCNF (cyclin F)
- CENATAC (centrosomal AT-AC splicing factor)
- CEP120 (centrosomal protein 120)
- CEP131 (centrosomal protein 131)
- CEP295 (centrosomal protein 295)
- CEP295NL (CEP295 N-terminal like)
- CEP76 (centrosomal protein 76)
- CHMP1A (charged multivesicular body protein 1A)
- CHMP1B (charged multivesicular body protein 1B)
- CHMP2A (charged multivesicular body protein 2A)
- CHMP2B (charged multivesicular body protein 2B)
- CHMP3 (charged multivesicular body protein 3)
- CHMP4B (charged multivesicular body protein 4B)
- CHMP4C (charged multivesicular body protein 4C)
- CHMP5 (charged multivesicular body protein 5)
- CPAP (centrosome assembly and centriole elongation protein)
- CUL1 (cullin 1)
- FBXL13 (F-box and leucine rich repeat protein 13)
- FBXW5 (F-box and WD repeat domain containing 5)
- GEN1 (GEN1 structure-specific endonuclease)
- NAT10 (N-acetyltransferase 10)
- NPM1 (nucleophosmin 1)
- PDCD6IP (programmed cell death 6 interacting protein)
- PKHD1 (PKHD1 ciliary IPT domain containing fibrocystin/polyductin)
- PLK2 (polo like kinase 2)
- RAB6C (RAB6C, member RAS oncogene family)
- RBX1 (ring-box 1)
- SIRT1 (sirtuin 1)
- SKP1 (S-phase kinase associated protein 1)
- SPICE1 (spindle and centriole associated protein 1)
- STIL (STIL centriolar assembly protein)
- TMEM67 (transmembrane protein 67)
- VPS4B (vacuolar protein sorting 4 homolog B)
- XRCC3 (X-ray repair cross complementing 3)
